# MYSM1 (Myb like, SWIRM and MPN domains 1)

Organism: Homo sapiens
Source: ChEA3 tissue library, other lower GI
Content: genes co-expressed with the factor in samples of this tissue

Co-expressed genes (300):
PCMTD1 PAN3 FBXO11 UBA5 TRAPPC6B MBTD1 FMR1 DCAF17 RCOR3 POLI TTC14 FAM76B ZNF770 LYSMD3 SLC25A36 SLC25A40 CGGBP1 FAM8A1 CHIC1 SNX14 ZBTB33 IGIP ZBTB6 FAR1 UHMK1
MTX3 ZBTB1 FAM199X RBAK TRAPPC13 SFPQ RANBP6 TASOR ZBTB26 GTF2A1 PURB ZDHHC17 ZNF655 STAM2 TIGD7 CD46 CNOT6 ZNF24 ZRANB2 TAS2R20 TMEM123 CPNE3 PCMTD2 GABPA C2CD5
CCNJ PRPF39 CLK4 AGL SYNCRIP GOLT1B MANEA BCLAF1 CALM2P2 CBFB PPP4R3B NUFIP2 MIER1 FHIP2A CERT1 IPO7 UBA3 YTHDC2 LIG4 BMI1 CMTR2 DDX3X PTAR1 LEMD3 TMX3
TBC1D15 CREBZF RB1 ORMDL1 DDX6 MAP3K2 PPP1CB LARP4 MARCHF7 SLC25A46 TLK1 ATAD1 INTS2 GTF2H2C_2 FBXO28 MICU2 STXBP3 CHORDC1 MFN1 SRSF10 GNPDA2 ZNF326 DPP8 RNF146 CBR4
UBA6 ELMOD2 BBS10 GXYLT1 SCOC IKZF5 DCUN1D4 USPL1 MIS12 PAPOLA DDHD2 CARNMT1 YIPF6 ALG6 BNIP2 DDX17 UBE2D3 SOCS4 PTBP3 ZBTB11 RNF139 FBXO3 COPS2 THOC1 SLC35B3
EFCAB7 CTD-2623N2.3 MSL2 BIRC2 ZBTB41 CH17-258A22.4 EPS15 NXT2 TNKS2 GOLGA8J IREB2 PDCD6IP SIRT1 FBXL3 RCHY1 TRUB1 TRMT13 DCUN1D1 WDR26 IFT80 PRDM10 PLEKHF2 SLC35A5 FNBP1L ZNF107
LTN1 LONRF1 PHF10 ETAA1 IMPACT ZNF654 TIA1 FGFR1OP2 SLC30A9 ZNF117 HNRNPU SMARCAD1 TP53INP1 MOSPD2 ZNF182 ZNF25 TMED8 TMEM263 RP3-468K18.6 ERGIC2 ZNF33A ADAM10 TENT2 RPE RRM2B
ZNF572 DNAJB14 SPIN3 EXOC8 RP11-192M23.1 NDFIP1 VAMP4 RP11-488L18.4 KLHL9 EPM2AIP1 GPR180 RAD23B AACSP1 ACTR2 MARCHF5 RBM26 ZNF146 ZC3H7A YAP1 DPY19L2P1 YOD1 CLK1 SMAD4 POT1 CATSPERE
SMC6 FEM1C CARF RNF138 TUBE1 TWF1 AC069282.6 BROX FPGT ZNF443 DCK DMTF1 SPCS3 TCAIM AP1S2 ARPP19 RABGGTB AC007000.10 CAPN7 NHLRC3 CTAGE7P RP13-210D15.8 RAB5A VPS26A SACM1L
DPY19L3 UBXN7 SMIM13 TBCEL TRIM33 MOB1B TMEM168 FKTN FAM13B RP3-382I10.7 RPRD1A PPP2R5E LRRC40 GOPC ALG10B CPSF6 PRKAR1A RBM45 SRSF6 ZFAND5 TRIM23 MINDY3 G3BP1 PEX3 CEPT1
ZXDB NFYA HAUS6 BTBD1 USO1 CDC50A APPL1 CCDC82 ETNK1 CLDN12 LRRC70 ATG4C UFM1 ANKRD13C PDIK1L XPO1 ZFP28 CTC-493P15.2 SF3B1 ABHD13 TRMT1L ZMPSTE24 RAB14 CCNC SLC30A7
CHUK TMTC3 GOLGA8N WDR5B VN1R83P BIVM SS18 HP1BP3 KCTD9 PPM1A ZNF700 DIMT1 CCDC117 CASD1 SRP9 LANCL1 TAS2R6P PUM2 ZNF354C ZHX1 RBM18 AP1G1 PCNP GPCPD1 HS2ST1
